ZFP14 (ZFP14 zinc finger protein)
Homo sapiens, ChEA3 tissue library, pancreas

Content: genes co-expressed with the factor in samples of this tissue

Co-expressed genes (300):
ZNF250, ZNF490, ZNF234, ZNF397, AK9, CARF, ZNF891, ZNF347, ZNF660, SENP7, ZNF382, ARSG, ZNF383, MED28, ZNF527, SCAI, ZNF713, TRIM13, AGO3, SCIMP, NMNAT1, ZNF605, KRABD2, ZNF283, ZNF70,
ZBTB3, ETFBKMT, ZC3H8, ZNF225, C2orf92, ZNF791, ZNF790, TRMT10B, ZNF529, ZBTB8A, FCAR, ZNF793, NEK5, TRAPPC2, IFT38, GPALPP1, LRIG2, GPR82, SIRT5, ZNF835, TCF23, ZNF814, ZNF506, ZNF557, ZNF101,
MRPS17P1, GABPB2, ZNF280D, PCDHGA8, SLC60A2, GUSBP2, ZNF345, CTD-2521M24.4, CNKSR3, ZNF154, TRMT9B, ZNF765, N4BP2L2, NPFFR1, ZBTB37, USP8, INPP5B, ZNF766, OPHN1, RP11-176H8.1, CATSPER2, TAF8, CA5B, FAM227A, RP11-111M22.2,
RFTN2, CYP20A1, TSGA10, TMEM116, CRX, LRRC57, SDCCAG8, SYNJ2BP, DUSP19, MORN3, RNF115, YIPF4, CYP1A2, PAAF1, TMEM266, SCAND2P, ZNF620, CEACAM22P, ZNF556, TSPAN10, ZNF665, LRCH3, ACSL6, DRC8, LRRC2,
FAM153CP, ABHD18, GUSBP3, ART4, RP11-33B1.1, NANOG, PCBD2, RSBN1L, AC110926.4, SEPTIN7P2, ZBTB25, AC156455.2, AP4S1, RPLP0P2, ZDHHC15, CFAP97D1, DET1, MLANA, RP11-153I24.5, PINLYP, TMEM78, OR7D2, TVP23C, ZNF583, CFAP107,
GPR155, THAP6, LYPD5, IGSF6, SGK3, XPNPEP3, C17orf75, MRNIP, COLEC12, YAF2, SLC36A2, LY9, SOX6, CD209, METTL6, RP11-2I17.1, NPAP1, RBM22P2, ZNF426, POU5F2, DOCK8-AS1, IL12RB1, ZNF135, TAS2R4, HERC2P5,
TCEANC2, IDO2, ABRAXAS1, ZNF875, ZC3H6, SSBP2, YWHAQP5, SECISBP2, SPN, SUGT1, LINC02210, ZNF7, ZNF33A, LRMDA, BCLAF3, DNAJC24, NKAP, SLC52A1, KRABD5, ATP1A4, AP006285.1, AP006285.2, DAND5, CCDC91, LRTOMT,
STXBP4, LILRA2, ABHD1, ZNF273, XKR9, PHACTR1, HERC2P8, FBXL2, ZBTB8B, LRRD1, ZNF26, RP11-44D5.1, HMBOX1, SPRYD4, ZNF439, ZC3H12D, PCDH11Y, HMGB1P39, PCDHGA6, TNRC6B, KCTD19, BNIP3P28, FBXL20, C3orf62, RP11-586D19.1,
ZNF226, ZNF431, CCDC66, ZNF585A, HYKK, SHPRH, ZFP82, PCDHA9, IHO1, MAP1LC3C, IGHVII-30-43, ZNF573, AC073065.3, PPP1R3E, ZNF141, UBE2Q2P1, WNT9B, VPS53, EYS, ZNF626, ZNF264, ZNF829, RPS6KA6, RP11-722G7.1, ACTR3C,
FOXP1, RP11-58E21.1, EFCAB11, RP11-229P13.2, CCNB3P1, USHBP1, CTC-539A10.7, INIP, AL353898.1, ZNF224, EFHC1, SLC2A11, MBD5, NAIP, PTGR2, ASB18, ZNF37A, BRWD1, RP11-809N15.3, C9orf85, ZNF701, RP11-566K19.12, IZUMO2, CCDC30, AC016712.1,
C2orf68, EFCAB5, RPAIN, DFFB, ZNF563, CCR4, ZNF843, ANKRD36BP2, RP11-270M14.1, RP11-124L9.1, FAM161B, GANC, CLNK, CTC-281F24.3, PPP5D1P, MYCBPAP, C5AR2, SLC25A45, ADIPOQ, ZNF419, TSEN2, TTC16, ZNF714, RIC3, ANKRD12,
ZNF19, STKLD1, UPB1, RP11-124D2.7, ZNF417, DLEU1, HYPK, SERPINA10, CRYBB2P1, ZNF674, SAG, BBIP1, STMND1, MAS1, SMIM8, AF111168.1, DMAC2L, SNTG1, ZNF716, PTGES3L, LYRM7, KIF6, CTB-159G17.4, SNAPC3, ZNF8
